# ZNF572 (zinc finger protein 572)

Organism: Homo sapiens
Source: ChEA3 tissue library, fibroblast
Content: genes co-expressed with the factor in samples of this tissue

Co-expressed genes (300):
RP11-143H17.1, FTHL18P, RP11-290P14.2, RP11-573M3.3, KRT19P3, RP11-10L12.2, AC092106.1, DNAJA1P6, BNIP3P16, RP11-712C19.1, NOXRED1, ZNF17, AC074033.1, GPR61, SDHCP3, OR2W6P, NUP210P3, RAD51AP1P1, TEX38, MTCO1P28, RP11-401G5.1, ZNF473, RP11-719L21.1, THAP9, RP4-713B5.2,
HUS1B, SPMIP10, ZNF485, RPL23AP35, RPS16P8, FMO6P, LL22NC03-88E1.18, RP11-15J10.9, RP11-91I11.1, OMP, AC073135.7, SEPTIN14P13, SEPTIN14P3, SEPT14P9, DNAAF5, TRBJ2-5, HMGB1P22, CDRT15, SNRPGP17, AP000721.4, RP11-18B16.1, RP11-80N2.2, POM121L14P, SERBP1P6, RP11-521P1.1,
AC063976.1, EEF1DP7, RPS27P25, SNRPEP9, PRUNE1P1, ARL5AP2, BOLA3P2, RP1-152L7.5, SLC28A3, RP11-101B14.1, CCNT1, HSPD1P15, NAT10, HBS1L, DHRS11, DRC4, RPL30P3, SVOPL, AP000857.2, RP11-345I18.1, CTD-2342I9.1, RP1-39G22.4, GSTM3P2, RP11-45J1.1, MOB3C,
KIF20A, MID1, RP1-59B16.1, POLR1B, KRT8P47, RP11-295P9.13, SLC44A3, RFX5, ABCE1, RP11-472I20.5, CTA-351J1.1, NARS2, ACTL6A, MTCO1P19, RPL21P23, PRDX2P3, RP11-834C11.12, AKR7A2P1, EGLN3P1, INTS2, ANKRD20A17P, C2orf42, AC019097.7, MAGOH3P, NOAZFP,
BICRAL, KRT20, PCOTH, WDR53, ATG9B, RPL7P14, GTF3C2, RP11-115C21.4, RP11-329A14.1, BAK1P1, USP9YP28, MON1A, AC016894.1, TUBA3D, RPL23AP55, TOP2B, ZNF254, CLRN1, CTD-2194F4.2, NNT, CTD-2012J19.1, PPAT, RP11-974F13.5, RP11-609L3.2, DNM1P33,
STX8P1, C1orf115, GAPDHP62, SERPINE3, SART3, MYL3, CDKN3, RP11-95J11.1, ACADM, PPP4R4, LRRC1, PSG3, RP11-96J15.2, RPS3P2, PARP4P2, RP11-361A23.3, SF3A3, PRSS54, BCL11B, CCL3P1, EIF3H, AC007919.18, RP1-169I5.4, KBTBD6, AC083899.3,
RP11-201K10.3, PABPC1L2A, KATNB1, TRPC1, TTI1, NBPF12, ZNF318, PITX2, RP11-496H1.1, ZNF705A, ISCA1P2, SNRPGP7, PSG11, TRIAP1, TBCE, FIGNL1, PDIK1L, STPG4, BTN1A1, SWT1, LONRF1, ZNF528, DGLUCY, WDR3, COMMD2,
CCNB2, PRDM9, ZNF859P, RP11-764I5.1, CHUK, RPS17P14, VMA21, NCKIPSD, ATG7, MAPK6P2, ABCC5, AC008268.2, PLSCR2, AC005517.3, CDK13, VPS26BP1, AC055733.1, RP11-27I1.4, BRPF1, PLAC1, TPT1P13, ICE1, ACTG1P20, SLC35E1P1, HSPA13,
EIF2A, CDC20P1, SMG1P2, PGAP1, AC105402.3, OTUD6B, SNX18P25, IARS1, RP11-486G15.1, MLH1, HSFX2, RP11-540B6.2, RP11-51L5.7, LHX4, UBTD2, ZPBP2, THNSL1, LARP4, RBBP7, GPAT2, VAMP8, ISG20L2, CSE1L, TPMTP1, KLHL15,
TIMM17A, OSCP1, AC004381.6, AC017078.1, SMIM2, RP11-564C24.1, RP11-170M17.2, ANAPC1, ISL2, NEDD1, GPBP1, ARL13A, ZNF615, ATIC, B9D2, RPL23AP78, RRN3, RP11-1415C14.4, RP13-88F20.1, AGPAT5, RP11-520P18.1, LRPPRC, KCTD9P6, PSG7, HOXA4,
RPL7P61, AKR7L, KAT2A, ABHD10, LMBR1, FABP5P11, TXNDC16, RPL12P6, RP3-461F17.1, MED13, CASP8AP2, CCDC121, KRTAP26-1, RP11-458I4.2, RPL7P54, RP11-50E11.2, SF3B3, HMGCR, RP11-4K3__A.3, NDC1, SLC2A3P1, PRRC1, GPN1, RP11-1134I14.2, RP11-252P18.1,
ZNF534, WDR11, UTP11, DLGAP5, GEMIN8P3, PRIM2, RP11-585F1.6, RNFT1, LRGUK, AC007163.1, AP1G2, POLR3E, YES1, RFC1, CSNK1A1, AC133141.1, NDC80, NAA50, TFAM, DCAF12, RPL12P17, GTF2H2B, RP11-1415C14.3, TRAPPC8, BBS4
